Organism: Homo sapiens
Source: Enrichr library UK Biobank GWAS v1
Set type: genes mapped to variants associated with a trait
Resource: https://www.ukbiobank.ac.uk/tag/gwas/

Genes (191):
ABCC1, ACTL7B, ACYP2, ADCY7, ADGRE3, AFF3, AKIRIN2, AKR1C3, AKR1E2, AMOT, AMY2B, ANK3, ANKRD18A, ANTXR2, API5, ARL5B, ATP1A2, ATRX, BACE2, BAZ2B, BCOR, C11orf87, C8orf48, CABYR, CACNA1I,
CACNA2D1, CAV2, CCDC85A, CDC42BPA, CDH13, CDH18, CDYL2, CERT1, CMTM7, CNTN3, COX7C, CPE, CST2, CTCF, CTTNBP2, CXCL14, CYLD, DCDC1, DIRAS3, DLG2, DTWD2, E2F3, EFNA5, EIF5, ENTREP1,
ERBB4, EYS, FAM193A, FAM204A, FAM76B, FGGY, FHIT, FHL2, FKBP1C, FOXA2, FOXL1, FOXP1, FRMD6, FZD7, GABRG1, GALNT17, GALNT9, GAP43, GBE1, GJA1, GRIK2, GRM7, H2AP, HCN1, HMGB3,
HSF2, IFRD1, IHH, IL13RA1, IL1R2, ING2, INS, ISL1, ITM2A, ITPR3, JAKMIP1, JMY, KATNIP, KCNIP4, KCNJ3, KCNMB2, KDM4C, KDM8, KL, KLHL40, LINC02693, LRRK2, LUZP2, LUZP4, MAGEE1,
MAGEE2, MAN2A1, MAP1LC3C, MCTP2, MDFIC, MFSD1, MICAL3, MKRN1, MON2, MRPS27, MTX2, MUC6, MYO3B, MYO7B, N4BP1, NCOR2, NEGR1, NFU1, NKAIN2, NR3C2, NRP2, NRXN3, NUDT12, NXPH1, OR10J3,
OR51T1, OR56A3, PACRG, PARM1, PAX1, PAX5, PCLO, PITX2, PLD5, PLXNA2, PPP1R3A, PROC, PROX1, PSTPIP1, PTGER3, PTPRH, RASGEF1B, RASGRF2, RIMOC1, ROBO1, RORB, RPL22, SALL1, SCN1A, SDK1,
SDK2, SEL1L, SEMA3C, SERPINI2, SFSWAP, SGCD, SIPA1L2, SLC25A40, SLC7A11, SLC9A2, SNAP91, SORCS1, SPAG16, SPNS2, SRP9, SUCLG2, SUGCT, SV2C, SYT10, TCF7L2, TFAP2B, TFEC, THSD4, TIAM2, TMEM167A,
TMTC4, UBE2E2, UBE2L3, UBE2NL, UBOX5, USPL1, VAV3, VCX3A, VDAC2, WDR11, WNT7A, XRCC5, XYLT1, ZEB2, ZMYND19, ZNF423

Set: Home large urban area scotland 20118 11
